Organism: Homo sapiens
Source: DisGeNET, all sources
Class: Neoplastic Process

Score 0.3 or more (17):
APC, ATM, ATR, BRAF, CASP10, CDH1, KLF6, ERBB2, ERBB3, FGFR2, IRF1, MET, MUTYH, PIK3CA, POLE, AXIN2, UBR5

Disease: Benign neoplasm of stomach
UMLS: C0153943
